Organism: Homo sapiens
Source: Harmonizome dataset GAD Gene-Disease Associations
Set type: disease
Association: gene-disease associations curated from genetic association studies
Measurement: genetic association by data aggregation from genome-wide association and other genetic association studies

Genes (6):
- ABCC2 (ATP binding cassette subfamily C member 2)
- APOE (apolipoprotein E)
- UGT1A7 (UDP glucuronosyltransferase family 1 member A7)
- UGT1A8 (UDP glucuronosyltransferase family 1 member A8)
- UGT1A9 (UDP glucuronosyltransferase family 1 member A9)
- UGT2B7 (UDP glucuronosyltransferase family 2 member B7)

Set: diarrhea
A gastrointestinal system disease described as the condition of having frequent loose or liquid bowel movements. Acute diarrhea is a common cause of death in developing countries and the second most common cause of infant deaths worldwide. The loss of fluids through diarrhea can cause severe dehydration which is one cause of death in diarrhea sufferers. Along with water, sufferers also lose dangerous amounts of important salts, electrolytes, and other nutrients. There are at least four types of diarrhea: secretory diarrhea, osmotic diarrhea, motility-related diarrhea, and inflammatory diarrhea. (Human Disease Ontology, DOID_13250)
